Organism: Caenorhabditis elegans
Source: Gene Ontology annotations
Aspect: cellular component
Evidence codes: IBA biological aspect of ancestor

Genes annotated directly (2):
- atg-5 (Autophagy-related protein 5): is active in, IBA
- atg-2 (Autophagy-related protein 2): is active in, IBA

GO term: phagophore
A disk-like structure that expands, rounds up into a cup-shaped structure, and eventually closes around its cargo (for example cytoplasmic components) to become an autophagosome or Cvt vesicle.
Identifier: GO:0061908
Parent terms: is a cellular anatomical structure; part of cytoplasm
